Kinase: PIK3CG (phosphatidylinositol-4,5-bisphosphate 3-kinase catalytic subunit gamma)
Organism: Homo sapiens
Source: PTMsigDB
Category: kinase substrate sites curated by PhosphoSitePlus

Substrates and sites (3):
- SET (SET nuclear proto-oncogene): S93; S9
- SRC (SRC proto-oncogene, non-receptor tyrosine kinase): S39; S70
- PIK3CG (phosphatidylinositol-4,5-bisphosphate 3-kinase catalytic subunit gamma): S1101
